Organism: Homo sapiens
Source: ChIP-Atlas target genes
Method: ChIP-seq peaks within 1 kb of the transcription start site, averaged over public experiments; at most 1,000 genes are listed

Genes ranked by mean peak score (1000):
IWS1, CDK5RAP2, FIGNL1, SSU72, USP31, SCAF1, ATP6V0D1, ING1, FANCD2, ZNF281, DYNC2I2, WDR45B, CENPN, BRPF1, UBE2S, SKIC2, NELFE, RCAN1, THAP1, GBA1, IMPACT, C19orf53, HEMK2, TIGAR, SPRTN,
EXOC8, GARIN5A, EMC10, TRMT2A, RANBP1, IFNAR1, NCBP2AS2, NCBP2, RPA2, AK2, BAX, THRAP3, PNPLA8, RNF220, RAD23A, SLX1B, SLX1A, BOLA2B, BOLA2, PDRG1, THOC3, DBF4B, CFAP20, KDM4B, RNF32,
CYCS, VAPB, EHMT1, UBC, THAP7, MBD3, WIPI2, ZNF547, TRAPPC2B, ZNF628, POLR2J3, BOLA2-SMG1P6, TMEM131, THYN1, ACAD8, UBE2Q1, SCAP, DNAJA3, AP5Z1, UNK, PODNL1, DCAF15, XAB2, FOXJ3, MRPL40,
HIRA, ASPSCR1, ATR, MFAP3, FAM114A2, TMEM250, TAMM41, TEX15, PCOTH, MIPEP, PRIM1, CALM2, AP2A2, RBM7, C11orf71, CCDC7, LAMP1, HERC1, RLF, HILPDA, SSBP1, ZSCAN22, RPL22, NDC80, METTL4,
ZNF419, TMEM248, SH3YL1, ACP1, C7orf25, VPS33A, MIGA1, ZNF341, KIF14, SMIM14, MLLT1, CALCOCO1, CCNL2, TOMM20, AHCYL1, NUCKS1, RAD21, TMED2, SRFBP1, EXOC4, ATL3, PALB2, DCTN5, GTF2IRD2B, ANKRD26,
CRLF3, TMEM94, CCDC125, COPS8, ARL8B, USP32, CLCN7, RAB35, PPP6R1, KIF15, KIAA1143, URB2, TAF5L, SAYSD1, TEX14, RAD51C, EIF4A3, SMAD5, HASPIN, FDPS, GAN, UBE2T, KAT8, BUB1B, SPPL2B,
LSM7, GINS3, MPHOSPH6, AP1G1, ZFAND3, ARFGEF2, TCF25, SLC25A40, DBF4, PEAK1, HMG20A, WDR70, NUP214, SF3B5, PAXBP1, HNRNPUL1, RFX1, TMEM53, ARMH1, MKRN2, RPS26, MRPL36, FAM76A, CUL9, TTI1,
RPRD1B, PITHD1, ZNF74, DAZAP1, CNOT6, KMT2D, RTL10, GNB1L, TBC1D5, ZMYM6, PUM2, SLC66A1, AKR7A2, GTF3A, PRAME, ZNF891, ZNF10, PEDS1-UBE2V1, PEDS1, TRAF2, CC2D1A, BRME1, USP37, CNOT9, LZTR1,
LUC7L2, PTPN2, NOC4L, DDX51, IBA57, MRPS28, THOC6, ING3, HCFC1R1, HDAC4, KIAA0513, NUP50, EIF2D, BLTP2, NPAS4, TMEM167B, BOD1, VPS26B, NCAPD3, ATRN, SF3B2, CUTC, COX15, UBE2V2, GATAD2A,
XKR9, LACTB2, SPRING1, SLC27A4, RNFT2, METTL1, EEF1AKMT3, SNAP47, NUP58, JMJD4, NRBF2, EZH2, EIF4A2, MRPL21, IGHMBP2, SUGP2, ARMC6, ZNF292, TAL1, NDUFAB1, CASP2, MTF2, RAD51AP1, FERRY3, RNF141,
RNF166, CTU2, CIT, PHF12, RAB7A, SSBP3, NRF1, CAMLG, RPS3, SOD2, POLA2, IER5, PIGU, MLST8, ZNF747, XRCC2, PNN, DNAJC11, DDX41, TMEM170A, TFPT, PRPF31, EPRS1, XRCC5, PKD2L2,
MRE11, ANKRD49, ERRFI1, BBS9, CLPB, SETD3, CCNK, IFRD2, API5, CCDC12, CHMP4B, TRPM7, VRK1, MAGOH, PRDM11, ILF3, BAG6, NFXL1, TSC2, NTHL1, TRIM37, CCNL1, TRUB2, LRRC37A3, COQ4,
RNF126, TMEM101, NUDCD3, USP42, RFC1, MVD, GTF2IRD2, EIF2B3, ATP6V1F, MCRS1, ATP6V0B, MMACHC, CCDC163, SNAP29, PI4KA, TTC16, PTRH1, CUTA, DDOST, UBP1, MZT1, BORA, LSM5, ALKBH3, KDM6A,
SRSF1, TMX3, CCDC102B, PGAP2, VGF, KIF22, RABGEF1, ZNHIT3, KXD1, VPS29, RAD9B, RTRAF, FHIP1B, MED30, BRD3OS, ZNF548, UBE3C, PRKACA, CENPBD1P, RHEB, SNX12, ABCA3, FAU, RWDD2B, WTAP,
ZNF426, SDF4, B3GALT6, EIF4H, MRPS10, RBSN, FMC1-LUC7L2, FMC1, EEA1, TTK, DPF2, WDSUB1, RALBP1, DGCR8, CHD1, UBB, CALU, JOSD2, HDHD5, STK32C, LRRC27, SACK1A, NOP14, GRK4, COQ9,
CIAPIN1, PPP4R3A, TSR3, RPP38, GNPTG, DUS1L, UQCC4, WHR1, PACC1, DXO, OXSM, NGLY1, GPHN, WDTC1, CMTR2, FBH1, ANKRD16, GP1BB, SMARCA4, RPL27, SLX4, TOLLIP, BCR, RPGRIP1L, FTO,
MED4, FAM222B, RAD50, TSLIG1, RNF227, RBBP4, MTG1, TUBD1, RPS6KB1, PREB, WASL, CSTF1, AURKA, MTIF3, CAPN15, DPP9, E2F6, GPN2, FBXO4, RNMT, LOC100287896, LIPT2, MIMS1, BNIP3, TOP3B,
MPC1, CELF1, ABCF3, NUP107, RBL1, PPOX, WRNIP1, TMEM222, NPRL3, EXD1, CHP1, MAP1LC3B, FBXO31, ZNF552, PPP3R1, HINFP, ZNF17, UTP11, CCDC88A, PEX3, G3BP1, ADAT2, ADAR, PRMT9, PPP1R8,
EFCAB14, FASTKD1, MTCH2, ATP6V1G1, STIL, TRMU, IGF2BP3, RANBP3, XYLB, GTF2H3, EIF2B1, ZNF56P, C1orf159, MAD1L1, SMAP2, DDX23, EVI5L, AHI1, RNASEH2A, UBXN2B, POLR3B, ZNF76, GPANK1, CSNK2B, NDUFAF6,
MRPL39, GALNT11, GET4, ATP6V1C1, EZH1, RPS19, IFT172, MYL12B, CDK13, SRSF10, LONP1, CATSPERD, TMEM217, TBC1D22B, RTF2, PLA2G15, RPL14, FOXK2, HNRNPL, R3HDM2, GMCL1, CTNNB1, PRRC2C, TPK1, LOC100289561,
SAMHD1, CCDC107, DOT1L, PEX26, CFAP69, GARS1, ZMPSTE24, LENG1, TRIM33, CPOX, C5orf24, NUF2, INTS5, ABCF2, UBAC1, GNA11, ATP13A2, MOB4, HINT3, SLX9, BMS1, ZNF26, HNRNPLL, GTF2H4, LRP6,
POM121, PNPLA6, ANGEL1, FZD1, DARS2, CENPL, ZNF24, PREPL, PPP5D1P, CAMKMT, CALM3, ZSCAN25, ZC3H7A, ZC3H11A, TOR1AIP1, GMPPB, VPS37B, CENPS-CORT, CENPS, SFSWAP, SLC35A4, APBB3, NUP205, ZNF106, SNX19,
PUF60, ERLIN1, PAXIP1, MPHOSPH8, GPR137, ZCCHC7, LOC101928764, RANBP2, ATAD2, NABP2, MAPK1, WWOX, ZNF473, VRK3, UBE2D2, SS18L2, SEC22C, MRPL37, CYB5R5, RAB5A, EFHB, CKLF-CMTM1, CKLF, BCAP29, ZDHHC24,
ACTN3, HRAS, RAD9A, MFN2, ASF1B, ZNF391, PPP6C, MRS2, ETV3, PDIA4, MCAT, PANK4, OPLAH, SOS1, P4HB, LRRC20, UBA52, MAN1B1, KIF2C, TSACC, CCT3, SNRPA, CALM1, ACTMAP, AURKAIP1,
PRELID3B, LBR, FAM174C, CHAMP1, HERC3, NCAPH, PMS1, ORMDL1, MEAF6, RAB6A, PRC1, OSCAR, NDUFA3, RCOR3, HINT1, PRKCE, PPP1CB, DNAJC14, OLA1, TRNT1, RBL2, HNRNPH1, HSPE1-MOB4, HSPE1, HSPD1,
AATF, PIAS1, CCNH, ENO1, ZW10, RPL5, ACBD6, VDAC3, TMEM242, SDHAF3, RFC3, ENTPD6, COX14, PARD6B, KAT7, DCP1A, WDR25, WARS1, PAPOLA, OSGIN2, EXOSC8, ERI3, YJU2B, POLR3H, MAX,
KIF2A, ANPEP, ALG1, YEATS4, SLC38A12, NAT9, PPIL4, PDP2, HNRNPA0, RANGAP1, SPECC1L, SNX18, KDM7A, HSDL1, DNAAF1, FAM161B, COQ6, CRKL, SPRYD4, CYP51A1, TRAPPC10, TMED5, CCDC18, RABGGTA, MVK,
ATP6V0E2, KDM3A, ZNF764, SLBP, PPIL2, LMLN, DRC9, PTCD1, CPSF4, ADI1, TTC9C, SLC39A13, HNRNPUL2, BRWD1, MAFA, IFT56, VPS37A, DIS3L2, CNOT7, ETF1, CCDC124, STX6, VAMP7, PIK3R3, DHRS13,
YPEL1, DLD, LSM14B, PHF3, NDUFC2-KCTD14, NDUFC2, TECPR1, ACTL6A, ZNF584, TMEM175, GAK, FAM133B, AKTIP, AMZ2, TBL3, CAPN7, PARL, DGCR6L, PPP1R12B, CAND1, RDM1, NKIRAS1, ELAC2, PHF1, ARPC1A,
STX12, PGD, GAA, INTS7, DTL, DHX15, IST1, EOLA2, ESCO1, ZNF239, THEM6, VIRMA, HMGN2, GCLM, SNRNP200, STX18, H2AZ2, OGDH, PDXDC1, PARPBP, NUP37, ERI1, ZSWIM7, XPO5, TTC19,
SPOP, POLH, ST7L, GTF2B, CAPZA1, PUS3, DDX25, COP1, LYPLAL1, PET117, KAT14, TM2D3, METTL2B, NDEL1, HTR5A, ADGRL1, CBLL1, N4BP3, MRPS17, TIMM21, FBXO15, ZBTB17, NUP153, LRIF1, LRWD1,
GNB1, ALKBH4, SNAPC3, B3GALNT2, GZF1, PAF1, CLTC, SRCAP, LOC730183, FAM227B, DTWD1, SLC16A1, KEAP1, RTCB, YTHDF2, POLR2J, TEX10, TASOR, TMEM14B, GOLGA1, CYRIB, OTULIN, AFF4, SETD5, MARCHF8,
DNAJB2, UFD1, SIRT1, PUS7, KAT5, CDC45, ZNF554, SRSF11, MGST3, MCPH1, NMNAT1, LZIC, SOX6, PRPF3, GPR3, C11orf58, CYB5R4, KPNB1, BAD, ABCD4, KDM1A, CTR9, GNPDA1, PKNOX1, MCMBP,
ZAR1L, PPIH, BRCA2, LOC102724594, U2AF1, FAM220A, CHST2, SMIM12, BLOC1S4, KMT2A, MCM10, CISD1, PARP1, CDKN2AIP, PLD3, NR2C2, C19orf47, TCF3, DNAJC5, DAPK3, PER3, PPT1, VPS26A, RHBDD1, SDK1,
NR1D2, UBE2V1, CIAO3, BTNL10P, DCLRE1B, AP4B1, ZER1, ZFP14, N4BP2L2, CAB39, ASCC1, ANAPC16, NCDN, KIAA0319L, TMEM181, PIP4K2C, POGLUT2, GTF2H2C, BIVM, ATXN2L, CHEK1, NOL7, CTCF, RPL37, WIZ,
TRMO, PAGR1, HM13, HEXIM1, RPS15, ZNF543, USP36, RAB3GAP2, PTPN4, MRFAP1, TBC1D22A, RAD54L, TSLIG3C, ASIC4, ZNF740, DDX18, CSAD, NAGK, SLC33A1, SET, ZFR, RBM48, PEX1, B3GALT4, HPS5,
GTF2H1, SARAF, RER1, PSMD9, MORN1, HPD, TSPAN10, NPLOC4, WDHD1, SOCS4, HAUS6, TXNDC11, SYNGR4, SH3BGR, LCA5L, DSTYK, TDP2, ICMT, ACOT13, BPTF, PURB, SLC68A1, ADIPOR2, PABPC1, LYL1,
CFAP263, KIFC1, ZYG11A, TRNAU1AP, AMACR, TMX4, MED25, CBX1, SRRM2, CHCHD3, FLVCR1, ZDHHC5, COQ8A, VPS26C, HNRNPF, CYSTM1, PIN1, TSNAX, TIMM22, ING4, NAPG, FASTKD4, DPY19L4, STX4, GTF2H2C_2,
EHBP1, DICER1, RMND1, HIBADH, DNA2, DCPH1, RESF1, ZNF251, GID4, ATPAF2, UBE2K, GID8, DIDO1, PSMG3, GNB2, ATE1, RABIF, CCDC174, TCFL5, GPCPD1, EID2B, NDUFS7, DAGLB, SMARCD2, KHDRBS1,
FAM24B, DFFB, CEP104, ALKBH5, TBCB, POLR2I, ZBTB40, GNB4, RPL13A, IFT38, TSPAN3, PPP1R15B, FAM120B, TSTD2, STK25, NCBP1, TSLIG3A, PSMD8, COQ5, LRRC57, HAUS2, CSDE1, TMED1, EIF2S2, OARD1

Factor: CXXC5 (CXXC finger protein 5)
